Phenotype: abnormal heart and great vessel attachment
Species: Mus musculus
Database: Mouse Genome Informatics, Mammalian Phenotype annotations of single-gene genotypes
Description: any anomaly in the in the position or pattern of the connection site of the heart to any of the primary vessels, including the superior vena cavae, inferior vena cavae, pulmonary artery, pulmonary veins, and aorta
Identifier: MP:0010425
Parent terms: is a abnormal heart morphology
Child terms with annotated genes: abnormal heart and great artery attachment (288); anomalous pulmonary venous connection (18)

Genes whose perturbation gives this phenotype (3):
- Foxj1 (forkhead box J1): Foxj1<tm1.1(cre/ERT2/GFP)Htg>/Foxj1<tm1.1(cre/ERT2/GFP)Htg> PMID:37158461
- Lefty1 (left right determination factor 1): Lefty1<tm1Hmd>/Lefty1<tm1Hmd> PMID:9708731
- Mrtfb (myocardin related transcription factor B): Mrtfb<tm1Eno>/Mrtfb<tm1Eno> PMID:16204380

Further genes annotated to more specific terms (288):
Sh3pxd2a, b2b2736Clo, b2b2153.1Clo, Drc1, Ccdc39, Sox11, Pskh1, Qrich1, Actn4, Ltbp1, Luzp1, Ptk7, Acvr2b, b2b2187Clo, b2b2736.2Clo, Ror2, b2b942Clo, b2b251Clo, Wdpcp, Phc1, Rere, b2b954Clo, Zfpm2, Baz1b, b2b3077Clo,
b2b2696.1Clo, Zic2, Ermp1, Morc2a, Rbpms, Pdzk1, Pax3, Ift25, Pds5a, b2b2588Clo, Chrd, b2b1941Clo, b2b1163Clo, b2b2110.1Clo, Cep290, b2b773Clo, Tgfbr3, Robo1, B9d2, Fgfr2, Pcnt, Bmpr2, Pigv, Cplane2, Dock1,
Cyp2c23, b2b940Clo, Psph, Jun, Cimap3, Pdpn, Ift88, Amn, b2b2289Clo, b2b1298Clo, Zfp366, Bicc1, b2b1436Clo, b2b1723Clo, b2b2110Clo, Snx17, b2b191Clo, Gpc3, Pax9, Ptpn11, b2b2463Clo, Lama5, Gbx2, Anks6, Mirc1,
b2b1879Clo, Cited2, b2b2101Clo, b2b2696Clo, Parva, Dnm2, Rpl5, Dnah5, Ptcra, b2b3260.2Clo, Ift27, Ntf3, Dnah11, Ackr3, Prickle1, l11Jus16, Brd2, Jmjd6, Foxh1, Ccp110, b2b1519Clo, Dctn5, Matr3, Meis2, Flna,
Bmp10, Kat6a, hlb549, Odad2, b2b2140Clo, b2b1963Clo, Mks1, b2b2025Clo, b2b2815Clo, b2b1700Clo, Mgrn1, Pdgfra, Trip11, Hhex, Arid2, Gja5, b2b1625Clo, Sufu, b2b134Clo, Hoxa3, Zbtb14, Hic2, Ndst1, Jarid2, b2b464Clo,
Zic3, Ssr1, Pbx1, Ift140, Slit3, Qsox1, Pkd1, Tll1, Plxnd1, Kctd15, Tgfb2, Dvl3, Hspg2, Cfc1, b2b977Clo, Dvl2, Cc2d2a, Cert1, Aldh1a2, b2b1835Clo, Tulp4, b2b576Clo, Foxp1, Cplane1, Edn1,
Vegfa, Smarca4, Mecom, Nek8, b2b246Clo, Dnaaf4, b2b508Clo, Pcsk6, Fuz, Fbln1, b2b2821Clo, Myh10, Psme4, Pcsk5, Evl, Rxra, b2b383Clo, Nodal, Prdm1, Patz1, Gdf1, Ate1, Rdh10, b2b386.1Clo, Shroom3,
Setd5, b2b1249Clo, Smad7, Megf8, Hoxa1, Sinhcaf, Nf1, b2b1876Clo, Pnn, Ap2b1, Fgf15, Gata3, Vangl2, Ephb4, b2b227Clo, Tmem67, b2b997Clo, b2b3260Clo, b2b2012Clo, b2b1929Clo, Rpgrip1l, b2b1854Clo, H13, Wdfy3, b2b2025.2Clo,
Sox4, Cfap53, Npat, Dnai1, Ift74, Ltap1, Cntrl, Aip, Tpbpa, Adamts6, Atp11a, Cirsr, Tbx1, Nat8f5, b2b972Clo, Col4a2, Ciroz, Tab1, Nkx2-5, b2b1511.1Clo, Nrp1, b2b1801.2Clo, Nxn, Mapk7, Sema3c,
Adam19, b2b1430Clo, Mosmo, Hectd1, Atg16l1, Smad6, b2b1827Clo, b2b2739Clo, Tfap2a, Wnt5a, b2b1511Clo, b2b635Clo, b2b2459Clo, b2b2350Clo, tga, b2b1060Clo, b2b1801Clo, b2b2012.1Clo, Psen1, b2b2153Clo, Daw1, Gata4, b2b2059Clo, b2b1146Clo, b2b540Clo,
Ednra, Lefty2, Sec24b, Dhx35, Bicra, b2b1297Clo, Pierce1, Nprl3, Lrp2, Tcf7l2, Carm1, Pdgfrb, b2b243.1Clo, Gldc, b2b2362Clo, b2b2966Clo, Chtop, Slit2, b2b1432Clo, Daam1, b2b243Clo, Invs, Kif7, Ssr2, Crkl,
b2b1709Clo, Pitx2, Wdr11, Tbc1d32, Slc20a2, Ets1, Adamts3, Ece1, b2b1200Clo, Mmp21, Dhrs3, Hey2, Smg9
